CDK16 (cyclin dependent kinase 16)
Homo sapiens, KEA3, prePPI library

Content: binding partners predicted by PrePPI

Interacting proteins (323):
ANKFY1, MYC, CCNT1, PRKCE, JAK2, ATP1B1, BAG3, FKBP4, STK16, LYN, YWHAH, BMX, SMG5, MARK2, MAP3K20, GRK5, MAST1, POMK, PHKG2, STK40, STK4, MEN1, PRKCD, MAP3K3, MAP3K1,
LIMK1, DAPK3, CHEK1, PAK1, MAP4K5, CDK6, AKT2, RARA, CCNY, NONO, ASB7, DGKZ, FGFR2, NFKB2, CNTD1, BCORL1, PRKG2, PKM, CDC42BPB, PTK2B, FGFR4, FEM1A, RPS6KC1, STK32C, GRB2,
MAP2K2, AURKA, CDK2, RPS6KA4, CDK18, MAPK11, JAK3, PTK2, MARK4, ANKRD13C, VCP, HSF1, STK35, CSK, GNAI2, NRBP1, TYK2, MSN, EEF2K, RPS6KA1, CABLES1, CCNC, MAPK6, CCNYL1, PRKAA1,
HSPA8, CCND3, CABLES2, CSNK1D, CSNK1G3, RPS6KB2, ANKRD13B, TAOK1, ABL2, MAP4K2, RBM42, UQCC2, ANKMY2, GRK6, MAPKAPK2, MAPK10, CCNI, TRAF2, AXIN1, CDKN2A, KALRN, TGFBR2, DYRK1A, KSR1, HIPK1,
ERBB3, ITK, PLA2G6, MAPK12, RAF1, PRKCH, STK11, TRIM28, CAMKK2, PRKCB, CSNK1G1, SH3KBP1, ARHGDIA, SUMO2, PPP2CB, CLK1, CDK16, MAPKAPK5, KIDINS220, PLK1, STK3, PRKCZ, PPP2R2A, EGFR, ANKRD65,
CAMK1, PRKAG1, SCLT1, MAP3K7, YWHAZ, PRKAR1B, PPP1R27, PPP1R16A, NLK, GSK3A, CSNK2B, DUSP10, ILK, AKT1, MADD, MAPK3, VARS1, CDK7, MMS19, RAD23B, GRK2, S100A10, BAG6, MAPK8IP3, STK25,
GNB2, GIT1, ANKZF1, MAP4K1, STAT3, TRIB3, CDK5, SHC1, CCNA2, MAPK7, DAPK1, STAT1, CCNL2, RPS6KA2, CDK10, SCYL1, ARRB2, PPP1R12C, SOCS1, CSNK1G2, APP, NIM1K, DYRK2, MATK, STK26,
BRAF, ABL1, CNPPD1, CCNE1, ACVR1, PIK3R2, PPP2R2D, TRAF3, MASTL, CDC7, YWHAQ, WNK2, MAK, AURKB, PRKAB1, BMPR1B, RBM10, CAMKV, STRN4, NOTCH2, MAPK13, CCNK, MARK3, LATS1, PDPK1,
MAP3K6, MAST2, MAP3K5, MAST4, CKS1B, SFN, PRKCI, ELAVL1, DVL2, MAP3K14, ARAF, KMT2A, SNX27, PRP4K, MINK1, XPO1, CCND2, RET, GSK3B, DYRK1B, CLK3, STK17A, ALK, CTNNB1, SRC,
CSNK2A1, CSNK2A3, EZR, CCNB1, HSPA4, SH3GLB2, MAP2K5, TESK1, CDK17, STK24, CDK9, TP53, PKN1, MAST3, CDK8, NOTCH1, SRPK1, MYO3B, CDK20, ASB6, ISG20L2, FYN, PAK2, PLK2, RPS6KB1,
MAP4K4, CDK4, PAK4, LMNA, APPBP2, USP39, ZBTB14, SQSTM1, PRKACA, INTS1, SYMPK, ULK3, RIPK1, EPHB2, ESYT2, MKNK2, CILK1, CDK5R1, YWHAB, IRAK1, ERBB2, PPP1R12A, FN1, ANKRD40, MAP3K12,
TNK2, YWHAE, OXSR1, ANKRD52, CSNK1E, IGF1R, CDKL1, RYK, MELK, CSNK2A2, PPP2R1A, PRKCQ, MAPK14, CDK1, ATRIP, CCND1, MAP2K3, MAPK8, SUPT5H, MAP2K7, MAP3K11, CLK2, FKBP1A, PIK3R3, CDK13,
BRCA1, CCNQ, CIT, CCNF, IKBKB, MAPKAPK3, YWHAG, MAPK1, SRPK2, DBNL, LATS2, DVL3, TGFBR1, ANKRD37, SEC23A, PRKCA, PRKACB, EP300, CLSTN1, PRKD1, CCNG1, MAPK9, CDK11A
